Organism: Mus musculus
Source: miEAA, GO Annotations indirect mature

microRNAs (7):
- mmu-let-7b-5p
- mmu-miR-149-5p
- mmu-miR-190a-5p
- mmu-miR-30e-5p
- mmu-miR-325-3p
- mmu-miR-451a
- mmu-miR-9-5p

microRNA set: postsynaptic endosome (GO:0098845)
